Gene set: LIVER ENZYME LEVELS
Species: Homo sapiens
Database: Enrichr library GWAS Catalog 2025
Set type: genes mapped to variants associated with a trait
Resource: https://www.ebi.ac.uk/gwas

Genes (17):
ABO ADAMTS13 ALPL CHUK CPN1 ERLIN1 GGT1 GPLD1 HNF1A JMJD1C LRRC75B NBPF3 PNPLA3 POU2F1 RAP1GAP REEP3 SAMM50
